calcium:proton antiporter activity
Arabidopsis thaliana, Gene Ontology annotations

Enables the transfer of a solute or solutes from one side of a membrane to the other according to the reaction: Ca2+(in) + H+(out) = Ca2+(out) + H+(in).

Identifier: GO:0015369
Synonyms: calcium:hydrogen antiporter activity
Parent terms: is a calcium:monoatomic cation antiporter activity; is a metal cation:proton antiporter activity
Aspect: molecular function
Evidence codes: EXP inferred from experiment; IBA biological aspect of ancestor; IDA direct assay; IEA electronic annotation; IMP mutant phenotype; ISS sequence or structural similarity

Genes annotated directly (7):
- AT4G31040 (CemA-like proton extrusion protein-like protein): enables, EXP PMID:31665522
- CAX1 (cation exchanger 1): enables, IDA PMID:15862304; IDA PMID:8710949; IEA; IBA
- CAX2 (cation exchanger 2): enables, IDA PMID:15862304; IDA PMID:8710949; IEA; IBA
- CAX3 (cation exchanger 3): enables, IDA PMID:16055687; ISS PMID:11562366
- CAX4 (cation exchanger 4): enables, IMP PMID:19368667; IEA; IBA; ISS PMID:11950973
- CAX5 (cation exchanger 5): enables, IEA; IBA
- CAX6 (vacuolar cation/proton exchanger): enables, IEA; IBA

Genes annotated directly: enables, IBA (4):
AT1G29020, AT1G53210, AT2G34020, AT2G34030

Shown not to apply (1):
- CAX3 : enables, IMP PMID:16055687

Complexes and other annotated entities (3):
- CAX1-CAX3 complex: enables, IMP PMID:16055687
- CAX1 homodimer: enables, IMP PMID:12566577
- CAX3 homodimer: enables, IMP PMID:16055687
